Gene list: positive regulation of icosanoid secretion
Species: Homo sapiens
Database: Harmonizome dataset GO Biological Process Annotations 2023
Description: Any process that activates or increases the frequency, rate or extent of the controlled release of an icosanoid from a cell. (Gene Ontology, GO_0032305)
Link: http://amigo.geneontology.org/amigo/term/GO_0032305
Set type: biological process
Association: gene-biological process associations from curated gene annotations
Measurement: association by literature curation

Genes (7):
AVPR1B, CYP4A11, CYP4F2, IL1B, P2RX4, PLA2G10, PLA2R1
